microRNA set: GO0030162 regulation of proteolysis
Species: Mus musculus
Database: miEAA, miRWalk GO mature

microRNAs (11):
- mmu-miR-26a-5p
- mmu-miR-34b-5p
- mmu-miR-541-5p
- mmu-miR-9-5p
- mmu-miR-17-5p
- mmu-miR-124-3p
- mmu-miR-301b-3p
- mmu-miR-7b-5p
- mmu-miR-297a-5p
- mmu-miR-425-5p
- mmu-miR-15a-5p
